Gene list: PMC4445995 F2
Species: Homo sapiens
Database: Enrichr library PFOCR Pathways 2023
Study: PMC4445995
Set type: genes read from a pathway figure of a published paper
Resource: https://pfocr.wikipathways.org/

Genes (9):
- GATA4 (GATA binding protein 4)
- GATA2 (GATA binding protein 2)
- PECAM1 (platelet and endothelial cell adhesion molecule 1)
- RUNX2 (RUNX family transcription factor 2)
- RARG (retinoic acid receptor gamma)
- MAP2 (microtubule associated protein 2)
- SRF (serum response factor)
- YAP1 (Yes1 associated transcriptional regulator)
- GRB2 (growth factor receptor bound protein 2)
